Relations of Homo sapiens DMRTB1 in MSigDB transcription factor motif sets, through Pathway Commons

DMRTB1 has its expression controlled by HSF1; HSF2; PAX4; POU2F1.